Organism: Mus musculus
Source: MSigDB 2026.2.Mm, GO biological process

Members (789):
Adam17, Pgf, Csnk1e, Spart, Gata3, Ltbp4, Bmp10, Id1, Tob1, Fgf21, Hipk2, Nfkb1, Cadm4, Wnt2, Ccbe1, Tgfb1, Elapor2, Eng, Itgb3, Atf2, Akr1c18, Tbc1d7, Dcp1a, Adgra2, Slc39a5,
Zpr1, Shcbp1, Dsg4, Flt4, Phox2b, Zyx, Rgma, Lgals9, Ccn3, Ptprk, Acvr1c, Spred1, Fgfr2, Klb, Fbn2, Etv2, Dync1li1, Bdnf, Zfp128, Mir145b, Skor1, Nrros, Got1, Ccr1, Slit2,
Cbl, Rap1gap, Hgf, Ptpn11, Ehd4, Gria2, Nfix, Tspan32, Adgrg1, Coro1b, Gas1, Eef2, Ski, Mstn, Fgf9, Dlg1, Ccn2, Zeb2, Ankrd1, Dab2, Hif1an, Vegfa, Mcm7, Arrb2, Fez1,
Ntrk1, Rack1, Fbn1, Atp7a, Pmepa1, Ern1, Shoc2, Spry1, Rgcc, Bambi, Zfp36, Fat4, Bglap, Xbp1, Mir21a, Myog, Chrdl2, Mars1, Lum, Eef2k, Smad1, Dlx1, Cldn1, Apaf1, Sulf1,
Map3k7, Wnt5a, Ripk1, Raf1, Rock1, Mapkapk2, Kcp, Wwox, Htra2, Itga3, Serpine1, Rap1a, Sost, Tmem53, Appl2, Fgfr1, Ramp2, Spg21, Sorl1, Fermt2, Grip1, Dkk1, Kdr, Foxo3, Lrg1,
Nrp2, Itgb1bp1, Cers1, Dmd, Src, Mir329, Tsc22d1, Ddit4, Zfyve9, Mir181d, Bag4, Foxd1, Cited2, Smad4, Gdf5, Mmrn2, Sox5, Ppp1r9b, Ddx5, Zeb1, Gata5, Rgmb, Syap1, Ryr1, Prkcb,
Hif1a, Smad9, Tgfbr3l, Ireb2, Shc1, Mir26b, Pelo, Fbxl15, Hsp90ab1, Fshb, Hsp90aa1, Vtn, Ift80, Cad, Pin1rt1, Wnt4, Hdac2, Ppargc1a, Coro1a, Mir23a, Acap2, Mef2c, Ascl1, Gclm, Strap,
Parp1, Cxcl13, Stk11, Scube3, Scgb1a1, Fgf3, Ccn1, Penk, Ncl, Ogt, Mir219a-2, Hoxa13, Ntrk3, Dll4, Runx3, Mtmr4, Dlx5, Trp53, Gata6, Flrt2, Lcn2, Pals1, Glg1, Kidins220, Cdc5l,
Ngfr, Tgfbr3, Col1a1, Cep57, Pdcd5, Stub1, Lmtk2, Adamts7, Acta2, Cpne3, Onecut2, Mapk7, Tbx2, Neo1, Il6, Kdm6a, Ltbp3, Bmpr1a, Cyfip2, Plcg1, Stat3, Nbl1, Fam89b, Prkd2, Prkd1,
Zmiz1, Crk, Vasn, Sdcbp, Gata4, Vwc2l, Micall1, Tgfbr2, Smad5, Sostdc1, Fgf20, Bmpr1b, Cripto, Flrt3, Ints9, Gdf7, Rhod, Ptprf, Cflar, Egr3, Gstp1, Garem1, Akt1s1, Frs2, Fam83g,
Trim33, Mir675, Nrep, Itgb1, Cps1, Il17f, Mtss2, Lemd3, Veph1, Grem2, Lats2, Enpp1, Cd63, Gab1, Cav2, Sirt1, Trim71, Hyal1, Sh3gl2, Crebbp, Zfp703, Ptp4a3, Pdpk1, Kcnd3, Adamts3,
Isl1, Wnt3a, Tgif1, Sfrp4, Appl1, Map3k1, Fzd1, Nr3c1, Cd44, Gas6, Ecsit, Il12a, Cav3, Xcl1, Ccl5, Bcl9l, Tgfbr1, Skil, Tek, Cdc5lrt9, Bex1, Ndst1, Epha2, Sap130, Sort1,
Hspa1a, Ptpn12, Foxh1, Hgs, Kcnc1, Nepn, Gpc1, Col3a1, Cited1, Rab35, Smpd3, Mir125a, Ntf3, Sox2, Cdc5lrt8, Bloc1s6, Dstyk, Comp, Fstl3, Mir338, Fgfrl1, Mirlet7a-1, Sos1, Dnmt1, Fut8,
Hspa12b, Chst11, Tbx20, Snx25, Git1, Knstrn, Ppp2r5d, Hspa5, Smurf1, Snx1, Adamtsl2, Cd2ap, Postn, Fgf10, Sfrp1, Gdf6, Pparg, Lox, Rab14, Cyfip1, Gdf15, Agtr2, Wasf1, Bmp5, Gpc3,
Cdcp1, Apln, Nkx2-1, Ror2, Mir219a-1, Sap30, Epb41l5, Eef1a1, Gdf3, Tnfaip6, Igf1r, Vil1, Twf2, Ndp, Heyl, Atf3, Mir155, Ehd1, Gria1, Tgfb3, E2f1, Bmpr2, Spint1, Slc2a10, Ing1,
Mapk1, Cilp, Hyal2, Sulf2, Mir192, Gdf2, Bcar1, Rbbp7, Bmp8b, Akt1, Zfp451, Angpt1, Abcg2, Nedd4, Lrp1, Sox11, Zfp423, Hes5, Fndc4, Pitx3, Ccl2, Mir143, Eid2, Mir145a, Megf8,
Map1b, Prkce, Bmp2, Wfikkn1, Snx6, Becn1, Fgf1, Rbpms2, Mir16-1, Myocd, Sox9, Nfkbiz, Grb10, Smurf2, Itgb6, Notch1, Acvr2a, Errfi1, Ltbp1, Vegfd, Men1, Abl1, Suds3, Cldn5, Fgfr3,
Rasl11b, Bmper, Cstf2, Pth, Lrit3, Emilin1, Usp9x, Nrp1, Kl, Dusp6, Scube2, Vegfc, Gpr155, Lrp2, Ppp2r5b, Flcn, Dusp22, Col4a2, Il12b, Myof, Nfia, Gsk3b, Scube1, Creb1, Stmn2,
Axin1, Runx1, Msx2, Mir210, Tpr, Gdf11, Onecut1, Rdx, Pik3cd, Ark2c, Spon2, Dok5, Egr1, Tab1, Dab2ip, Smad6, Bmp7, Erfe, Ppm1a, Acvr1b, Fgf6, Hrg, Kif16b, Smoc2, Kdm5b,
Cask, Ext1, Spred3, Ndnf, Rela, Insr, Rbbp4, Ilk, Chrd, Tac1, Nrxn1, Cd109, Ddr2, Thbs1, Adissp, Prdm16, Zfp36l2, Casr, Fgf4, Snw1, Crkl, Uri1, Arid4b, Dbn1, Nodal,
Pdgfra, Hspb1, Edn1, Rps6kb1, Fgfbp1, Notch2, Gipc1, Mir138-2, Sparc, Adamts12, Ovol2, Htra1, Tcf4, Cdkn1c, Grk2, Runx2, Dync1li2, Aspn, Emd, Bmp6, Cib1, Pxn, Creb3l1, Dlx3, Fyn,
Stk16, Ctdspl2, Ube2o, Cat, Twsg1, Pbld2, Mirlet7f-2, Tgfb2, Cfl1, Oprd1, Pak2, Avp, Gfra1, Sinhcaf, Ep300, Ing2, Fgf5, Snrnp70, Cidea, Dll1, Gdnf, Fasl, Lef1, Flt1, Npnt,
Ppp1r8, Ngf, Ntrk2, Ntf5, Robo1, Arap1, Ccna2, Prmt5, Fgfr4, Col2a1, Mirlet7b, Rapgef1, Pdcd4, Pml, Pdgfb, Arpc2, Cep128, Zbtb7a, Sphk1, Dnm2, Lefty1, Bmp8a, Tmem100, Calca, Jcad,
Wnt10a, Nos1, Nog, Fgf22, Hes1, Mir103-2, Fos, Lhx1, Mapk14, P2ry1, Churc1, Mdm2, Bmp4, Rbpj, Peg10, Cdkn2b, Mirlet7d, Dtymk, Fgf2, Fgf18, Nlk, Fgfbp3, Inpp5k, Hjv, Il13,
Scx, Sema6a, Grem1, Adam9, Hdac1, Fgf17, Ulk1, Grb2, Egfr, Wnt7a, Mir103-1, Pdgfrl, Fam20c, Has2, Yes1, Fer, Brms1, Lrrc25, Crim1, Itga8, Rnf111, Frs3, Nr4a1, Zfp36l1, Ibsp,
Stat5b, Tet1, Wfikkn2, Skor2, Tmem108, Snai2, Pik3ca, Tnrc6c, Lrrc32, Mt3, Ndn, Il4, Star, Ero1a, Lgmn, Il10, Jun, Acvr2b, Tmem119, Epn2, Ctnnb1, Mirlet7f-1, Selenon, Magi2, Vwc2,
Ext2, Fst, Dcn, Angpt2, Tbx1, Ier2, Shisa2, Il13ra2, Flrt1, Mapk3, Pdgfrb, Ngly1, Anxa1, Itgb8, Meis2, Il17rd, Erbb4, Nr2f2, Rock2, Pdcd6, Vegfb, Casp3, Cer1, Hfe, Sfrp2,
Vstm2a, Sh3glb1, Ddit3, Dusp3, Myo1c, Alpi, Amhr2, Tmprss6, Smad7, Prmt1, Med1, Hap1, Acvrl1, Spry2, Usp8, Sap30l, Mir147, Crb2, Plk5, Fgf16, Furin, Npr2, Has1, Chrdl1, Mir138-1,
Tlr4, Msx1, Bptf, Ppara, Hpgd, Cav1, Col1a2, Agt, Tcf7l2, Wnt1, Pik3cb, Kmt2a, Fzd4, Tgfb1i1, Hhip, Smad2, Prox1, Acvr1, Spred2, Pde8a, Fermt1, Hivep1, Sox6, Gdf10, Klf4,
Arid4a, Lats1, Nanog, Sin3a, Pin1, Ptk2, Brms1l, Cdh5, Ldlrad4, Pde3a, Fam222a, Zdhhc17, Dand5, Fgf7, Folr1, Cd59a, Iqgap1, Itgb5, Rasa1, Cdh3, Atp2b4, Map2k3, Vsir, Itga5, Tmem204,
Mir122, Spry4, Cblc, Fgf23, Ptpn1, Hhex, Foxc1, Numa1, Nptn, Erbb2, Actr3, Gclc, Prdm14, Nus1, Slc9a6, Pdgfd, Cnmd, Gcnt2, Nos3, Fkbp8, Fgf8, Cytl1, Pax9, Zcchc12, Smad3,
Arf6, Tfap2b, Zfyve27, Lefty2, Elk1, Map2k5, Slc4a7, Usp15, Htra3, Rapgef2, Spi1, Zfhx3, Pbld1, Fgf15

Gene set: GOBP_RESPONSE_TO_GROWTH_FACTOR
response to growth factor
Exact source: GO:0070848
